Organism: Caenorhabditis elegans
Source: Alliance of Genome Resources disease annotations
Evidence codes: IEA electronic annotation

Associated genes (3):
- cnnm-1 (Metal transporter cnnm-1): implicated via orthology, IEA based on CNNM2 (Hsa)
- cnnm-2 (Metal transporter cnnm-2): implicated via orthology, IEA based on CNNM2 (Hsa)
- cnnm-3 (Metal transporter cnnm-3): implicated via orthology, IEA based on CNNM2 (Hsa)

Disease: renal hypomagnesemia 6
A hypomagnesemia characterized by autosomal dominant inheritance of severely lowered serum magnesium levels without other electrolyte disturbances or abnormalities in urinary magnesium excretion that has material basis in heterozygous mutation in the CNNM2 gene on chromosome 10q24.
Identifier: DOID:0060884
Synonyms: HOMG6
Parent terms: is a primary hypomagnesemia; is a renal tubular transport disease
